Organism: Homo sapiens
Source: Harmonizome dataset GDSC Cell Line Gene Expression Profiles
Set type: cell line
Association: gene-cell line associations by differential expression of gene across cell lines
Measurement: gene expression by microarray

High expression (292):
CDK5R1, RCAN3, GSE1, CACNA1A, ZNF407, EXOSC2, GNG3, TUBG1, TERF2IP, B4GALT2, TMPRSS6, HIRIP3, DOC2A, DNAJB5, ZNF551, CAMK1D, PODXL2, GRIA1, DDN, FBXW7, SHTN1, RAB3B, CNGB1, CBX8, TCF12,
AARSD1, NELL1, UBTF, ERO1B, GGNBP2, CHD7, ADGRD2, ELAVL2, DHX40, MFHAS1, EIF4G3, COPG2IT1, PEX5L, CPEB3, DCTN1, MBTD1, RAB11FIP3, PAN2, SUZ12P1, ZNF322P1, U2SURP, MAPT, NCAM1, PRR7, ARG2,
CLDN9, ADAT1, SPOP, RBM8A, NUDC, RBBP5, MED18, SCAMP5, ATF5, PSMC3IP, CBX4, ZNF669, NLRP1, ZNF544, RSF1, NPTX1, GNAO1, SLC16A8, PHF8, UBR5, ATXN2L, RUNDC3A, ROBO1, MAPK8IP1, SNAPC5,
NELFA, LGI2, DLG4, MYH7B, CPLX3, MADD, PTPRO, MIS12, ZNF324, TIAM1, RAC3, GRIK5, SCN2A, ZCCHC14, HDAC5, STMN4, LMO3, DTNA, CEP131, CELSR3, CELF3, ZNF444, ZNF271P, FLJ11710, NNAT,
LRBA, PLA2G12A, HSPA6, PDE2A, DDC, TRNAU1AP, SNCB, TCF4, EZH1, NEBL, CASC3, NR1D2, MZF1, MAGEL2, SULT4A1, INPPL1, STX1A, BCL2, EPM2AIP1, WDR7, NHLH1, ST18, RUFY3, THRA, HRH3,
RAB3A, ZNF324B, CAMTA1, JMJD6, COPG2, MPP2, NFASC, DNAJC7, SHC2, SYT1, CACNB2, NKIRAS2, SLIT1, NOL4, HBQ1, UBE2M, SCAMP1, ZNF611, ROCK1, PTMS, PSD, MLXIP, SATB2, SLC8A2, MCM2,
PAX3, POU4F2, DUSP26, TCEAL2, POLR3K, KAT7, RUNX1T1, NRXN2, RAP1GAP, REV3L, ZBTB18, DDX24, SYF2, CIRBP, CRMP1, SALL2, GPHN, NIPAL3, APBB3, TOX3, REC8, SETD6, AGPAT4, AHDC1, ZNF8,
ELAPOR1, UPF1, THYN1, TMCC2, DNMT3A, APC2, GPR63, TSPYL4, FBXO21, NAALADL1, CEP250, ATP2B2, DCTN2, CDK5R2, CACNB3, PARP6, ACVR2B, KCNH6, DBF4B, KMT2A, ZNF516, DCAF7, KDM1A, ARC, KAT8,
ZNF304, TXNL4B, HSD17B6, DUSP8, SCN3A, ABAT, NACC1, RIMS2, KLK14, USP22, PEX5, DMC1, RGS7, KCNK12, MT3, RTN3, KIF1B, MGC12488, RHBDL1, PBX1, TOP3A, LOC399491, ZNF232, TLK2, GFOD2,
AMPH, TRIM37, KCNH2, DUS1L, NSMCE2, PTPN2, CCR8, MAZ, AKT3, PRPF3, GSK3B, KCNQ2, DNAJB1, PRCC, ABLIM2, KIF3A, RNF40, NOS1AP, GNG4, FUZ, GAD2, KIAA0408, NDEL1, TAGLN3, ASPSCR1,
RAB11B, FOXJ3, CLDN5, GNB1, SETD5, PPM1E, R3HDM2, RTN1, SETBP1, METTL4, KAT2A, GP2, CEP170, ZNF16, BRD3, LETMD1, PTPRN2, NSG1, EVL, PBX3, ZNF3, RFC3, FSD1, CCDC106, CHD4,
KPNB1, CKB, TUBB2B, GRP, SMPD3, FUT9, ANKRD17, NDRG4, ENO2, FUT1, NOS2, CASP8AP2, CLDN3, LSM14B, ELOA, SRPK3, CRTC1

Low expression (204):
TBC1D15, RAP2C, FEZ2, LIMS1, RIPK2, ARPC2, FAS, LTBR, NDUFA1, HCCS, PPP1R3D, ISG15, STK17B, PEBP1, GNG5, DNPEP, SUCLG2, CLIP4, LAMP2, EPS8L1, CETN2, AMMECR1, RNASE4, CALCOCO2, TRPM4,
HERC3, MSX2, NSMAF, CLIC1, SERINC5, PFKFB3, ZFX, HOXC6, MTRR, RAB9A, NRBF2, NBN, MIPEP, DECR1, NXT2, RMDN1, STARD13, UBE2A, SYPL1, CAPN1, APOL2, ACOT9, CAST, CDK6, CHST4,
SLC30A5, MAGEH1, ATP6AP2, RHOG, WDR44, HLA-G, SEC24D, NMI, MTM1, OAS3, CAT, ARSD, FAHD2A, GLT8D2, BCAP31, ABHD4, RPS6KA3, GYPA, GLA, GCNT3, PRCP, ACADSB, LUZP2, OXSM, IDH1,
TMEM109, ATXN7, NQO2, DYNLL1, PSMD1, PARP3, ZC3HAV1, MYT1L, PRDX6, NRP2, ADAM8, TWSG1, PIGB, MYOZ3, AP3B1, RNF141, SLC67A1, COPB1, SYNC, AP3S1, B2M, NRP1, PRG1, NHEJ1, HLA-C,
TIMP1, H3C1, NFKBIB, NIPSNAP3B, TRADD, LRP10, SP110, ADCY2, MMP3, ABTB2, TAP1, SLC9A6, TCP11L1, UGGT1, CFLAR, IFIH1, MAP3K6, ITPRID2, MYBPC1, S100A10, HOMER3, ELF1, LGTN, ELAVL1, PTCH2,
TRAM1, FDX1, CHD2, HLA-DQB1, DYNC1I2, SFT2D2, QTGAL, ACHE, TAP2, IGSF6, TTC12, BIRC2, SP1, TMBIM1, GSTO1, CIB1, GSTK1, TMEM127, TALDO1, MFGE8, GGH, DPYD, UFD1, BAG3, POLR1F,
CR1, CPNE3, TBC1D22A, CRTAP, DBI, HLA-E, FGF20, REST, FSHB, PTTG2, SH3GLB1, TLX2, ENPP1, WNT6, ADGRF1, SWAP70, B4GALT1, TLR1, TRAK2, HOXC4, BET1, ECHDC2, SLC10A3, TNFRSF1B, ST7,
LEPROT, PCTP, SLC25A20, TEF, NCOA4, STEAP1, NABP1, PLSCR1, HLA-B, DRAM1, MSL3, MTCP1, ITK, GADD45B, CCL8, VDR, HEBP2, HOXB9, H3C3, MX2, STX7, EFCAB14, STK17A, IL16, ILK,
FMO2, NGLY1, TDRD3, ALS2CL

Gene list: LU-139
A immortal human cell line cell that has the characteristics: Small cell carcinoma, classic type (Cell Line Ontology, CLO_0050031)
